GO term: farnesal dehydrogenase (NAD+) activity
Species: Danio rerio
Database: Gene Ontology annotations
Description: Catalysis of the reaction: (2E,6E)-farnesal + NAD+ + H2O = (2E,6E)-farnesoate + NADH + 2 H+.
Identifier: GO:0120553
Parent terms: is a aldehyde dehydrogenase (NAD+) activity
Aspect: molecular function
Evidence codes: IEA electronic annotation

Genes annotated directly (2):
- aldh3a2a (aldehyde dehydrogenase 3 family, member A2a): enables, IEA
- aldh3a2b (aldehyde dehydrogenase 3 family, member A2b): enables, IEA
